# KEGG_COMPLEMENT_AND_COAGULATION_CASCADES

Organism: Homo sapiens
Source: MSigDB 2026.2.Hs, KEGG legacy pathways

Complement and coagulation cascades. Blood coagulation is a series of coordinated and calcium-dependent proenzyme-to-serine protease conversions likely to be localized on the surfaces of activated cells in vivo. It culminates in the formation of thrombin, the enzyme responsible for the conversion of soluble fibrinogen to the insoluble fibrin clot. The kallikrein-kinin system is an endogenous metabolic cascade, triggering of which results in the release of vasoactive kinins (bradykinin-related peptides). Kinin peptides are implicated in many physiological and pathological processes including the regulation of blood pressure and sodium homeostasis, inflammatory processes, and the cardioprotective effects of preconditioning. Complement is a system of plasma proteins that is activated by the presence of pathogens. There are three pathways of complement activation: the classical pathway, the lectin pathway, and the alternative pathway. All of these pathways generate a crucial enzymatic activity that, intern, generates the effector molecules of complement. The three main consequences of complement activation are the opsonization of pathogens, the recruitment of inflammatory and immunocompetent cells, and the direct killing of pathogens.

Members (69):
A2M, BDKRB1, BDKRB2, C1QA, C1QB, C1QC, C1R, C1S, C2, C3, C3AR1, C4A, C4B, C4BPA, C4BPB, C5, C5AR1, C6, C7, C8A, C8B, C8G, C9, CD46, CD55,
CD59, CFB, CFD, CFH, CFI, CPB2, CR1, CR2, F10, F11, F12, F13A1, F13B, F2, F2R, F3, F5, F7, F8, F9, FGA, FGB, FGG, KLKB1, KNG1,
MASP1, MASP2, MBL2, PLAT, PLAU, PLAUR, PLG, PROC, PROS1, SERPINA1, SERPINA5, SERPINC1, SERPIND1, SERPINE1, SERPINF2, SERPING1, TFPI, THBD, VWF

Exact source: hsa04610
